Disease: Chorioretinal atrophy
Species: Homo sapiens
Database: DisGeNET, all sources
UMLS: C4048273
Class: Disease or Syndrome

Score 0.1 to 0.3 (13):
CHM, OAT, JAG1, CRX, VCAN, HADHA, PAX2, PRPH2, SAG, SLC25A15, FSCN2, NDE1, CYP4V2

Score below 0.1, mostly text-mined (11):
MYP2, ABCA4, RPE, VEGFA, CDH3, ERG, LRP2, PRKCSH, ISG15, NOC2L, IMPG2
